# METHAZOLAMIDE

Organism: Homo sapiens
Source: DGIdb

Targets (9):
- HLA-B (major histocompatibility complex, class I, B): PharmGKB
- CA14 (carbonic anhydrase 14): inhibitor; GuideToPharmacology
- CA2 (carbonic anhydrase 2): inhibitor; ChEMBL
- HLA-C (major histocompatibility complex, class I, C): PharmGKB
- INSR (insulin receptor): TTD
- CA1 (carbonic anhydrase 1): inhibitor; ChEMBL, GuideToPharmacology, TEND, TTD, TdgClinicalTrial
- CA4 (carbonic anhydrase 4): inhibitor; ChEMBL, GuideToPharmacology
- CA7 (carbonic anhydrase 7): inhibitor; ChEMBL, GuideToPharmacology
- EHMT2 (euchromatic histone lysine methyltransferase 2): DTC
